# MP_DECREASED_LATERAL_SEMICIRCULAR_CANAL_SIZE

Organism: Mus musculus
Source: MSigDB 2026.2.Mm, Mammalian Phenotype Ontology

small size of the lateral long bony tube of the labyrinth that is involved in the sense of balance

Members (7):
- Eya1 (EYA transcriptional coactivator and phosphatase 1)
- Zeb1 (zinc finger E-box binding homeobox 1)
- Chd7 (chromodomain helicase DNA binding protein 7)
- Fgf10 (fibroblast growth factor 10)
- Lrig3 (leucine-rich repeats and immunoglobulin-like domains 3)
- Dlx5 (distal-less homeobox 5)
- Bmp4 (bone morphogenetic protein 4)

Exact source: MP:0003162
